Relations of Homo sapiens BMAL1 in curated interaction databases, through Pathway Commons

BMAL1 interacts with AHR (BioGRID/HPRD) [PMID 9079689]; AZIN1 (IntAct/BioGRID) [PMID 32296183]; BCAM (IntAct/BioGRID) [PMID 28514442, 33961781]; BHLHE40 (HPRD) [PMID 12397359]; BMAL2 (IntAct/BioGRID) [PMID 28514442, 33961781]; BTF3 (BioGRID) [PMID 33644029]; CAND1 (BioGRID) [PMID 29871923]; CAVIN1 (IntAct/BioGRID) [PMID 27173435]; CCDC93 (IntAct/BioGRID) [PMID 27173435]; CCHCR1 (IntAct/BioGRID) [PMID 27173435]; CIPC (BioGRID) [PMID 33961781]; CLOCK (IntAct/BioGRID/HPRD) [PMID 9989497, 11018023, 11439184, 14701734, 19922678, 20551151 and 9 more]; COPS6 (BioGRID) [PMID 29871923]; CREBBP (IntAct/DIP/BioGRID) [PMID 24737000, 26164627]; CRY1 (IntAct/BioGRID/HPRD) [PMID 10531061, 23555304, 25756610, 28388406]; CRY2 (BioGRID) [PMID 23555304, 31155351]; CSNK1E (BioGRID/HPRD) [PMID 11875063, 23555304]; CSNK2A1 (BioGRID) [PMID 26562092]; CSNK2B (BioGRID) [PMID 23555304, 26562092]; CUL1 (BioGRID) [PMID 29871923]; DELEC1 (BioGRID) [PMID 23555304]; DHTKD1 (IntAct/BioGRID) [PMID 32296183]; DYRK1B (IntAct/BioGRID) [PMID 23602568, 32707033]; DZIP3 (IntAct/BioGRID) [PMID 27173435]; EP300 (BioGRID) [PMID 14645221].
BMAL1 interacts with EPAS1 (IntAct/BioGRID/HPRD) [PMID 9576906, 11018023, 32296183]; FBXL3 (DIP) [PMID 23503662]; GIT2 (IntAct/BioGRID) [PMID 27173435]; GOLGA5 (IntAct/BioGRID) [PMID 27173435]; GRIPAP1 (IntAct/BioGRID) [PMID 27173435]; H4C1 (BioGRID) [PMID 30804502]; H4C11 (BioGRID) [PMID 30804502]; H4C12 (BioGRID) [PMID 30804502]; H4C13 (BioGRID) [PMID 30804502]; H4C14 (BioGRID) [PMID 30804502]; H4C15 (BioGRID) [PMID 30804502]; H4C16 (BioGRID) [PMID 30804502]; H4C2 (BioGRID) [PMID 30804502]; H4C3 (BioGRID) [PMID 30804502]; H4C4 (BioGRID) [PMID 30804502]; H4C5 (BioGRID) [PMID 30804502]; H4C6 (BioGRID) [PMID 30804502]; H4C8 (BioGRID) [PMID 30804502]; H4C9 (BioGRID) [PMID 30804502]; HAUS6 (IntAct/BioGRID) [PMID 27173435]; HIF1A (IntAct/HPRD) [PMID 9576906, 25416956, 31515488]; HLF (HPRD) [PMID 9704006]; HMG20A (IntAct/BioGRID) [PMID 27173435]; HMGA1 (IntAct/BioGRID) [PMID 30021884]; HNF4A (IntAct) [PMID 30530698].
BMAL1 interacts with HSP90AA1 (BioGRID/HPRD) [PMID 9079689]; HUWE1 (BioGRID) [PMID 29871923]; JUN (IntAct/BioGRID) [PMID 27173435]; KAT2B (BioGRID) [PMID 14645221]; KDM1A (IntAct/BioGRID) [PMID 27173435]; LRFN4 (IntAct/BioGRID) [PMID 28514442, 33961781]; MAX (IntAct/BioGRID) [PMID 27173435]; NCKAP5L (IntAct/BioGRID) [PMID 27173435]; NEK4 (IntAct/BioGRID) [PMID 25798074]; NPAS2 (IntAct/BioGRID/HPRD) [PMID 11439184, 20211142, 23555304, 24722188, 28514442, 32296183 and 1 more]; NPAS4 (BioGRID/HPRD) [PMID 14701734]; NPM1 (BioGRID) [PMID 11439184]; NR3C1 (BioGRID) [PMID 31182584]; NUF2 (IntAct/BioGRID) [PMID 27173435]; OIP5 (IntAct/BioGRID) [PMID 27173435]; PER1 (DIP) [PMID 23503662]; PER2 (IntAct/BioGRID) [PMID 26496610, 35122331]; PER3 (HPRD) [PMID 14701732]; PHF21A (IntAct/BioGRID) [PMID 27173435]; PHLDB3 (IntAct/BioGRID) [PMID 27173435]; PKN3 (IntAct/BioGRID) [PMID 27173435]; PM20D2 (BioGRID) [PMID 33961781]; PML (BioGRID) [PMID 11439184]; PPP1CA (BioGRID) [PMID 23555304]; PSMB1 (BioGRID) [PMID 29871923].
BMAL1 interacts with PSMC3 (BioGRID) [PMID 29871923]; PSMC5 (BioGRID) [PMID 29871923]; PSMC6 (BioGRID) [PMID 29871923]; PSMD1 (BioGRID) [PMID 29871923]; PSMD11 (BioGRID) [PMID 29871923]; PSMD12 (BioGRID) [PMID 29871923]; PSMD2 (BioGRID) [PMID 29871923]; PSMD3 (BioGRID) [PMID 29871923]; PSMD9 (IntAct/BioGRID) [PMID 27173435]; PSME2 (BioGRID) [PMID 29871923]; RABGAP1L (IntAct/BioGRID) [PMID 27173435]; RABGEF1 (IntAct/BioGRID) [PMID 27173435]; RARA (BioGRID) [PMID 11439184]; RCOR1 (IntAct/BioGRID) [PMID 27173435]; RHOA (BioGRID) [PMID 30287810]; RHOU (BioGRID) [PMID 26598620]; RORC (BioGRID) [PMID 23555304]; RPRD1A (IntAct/BioGRID) [PMID 27173435]; RXRA (BioGRID) [PMID 11439184]; SIRT1 (BioGRID) [PMID 18662547]; SKP1 (DIP) [PMID 23503662]; STAG2 (IntAct) [PMID 29867216]; STUB1 (BioGRID) [PMID 32041778]; SYVN1 (BioGRID) [PMID 32765757]; TBL1XR1 (BioGRID) [PMID 29871923].
BMAL1 interacts with TBL3 (BioGRID) [PMID 29871923]; TFPT (IntAct/BioGRID) [PMID 27173435]; THAP11 (IntAct/BioGRID) [PMID 27173435]; TRAF2 (BioGRID) [PMID 29935055]; TRAPPC12 (IntAct/BioGRID) [PMID 32296183]; TUFT1 (IntAct/BioGRID) [PMID 27173435]; UBA1 (BioGRID) [PMID 29871923]; UBE2I (HPRD) [PMID 18644859]; UBE2O (BioGRID) [PMID 29871923]; UBE3A (BioGRID) [PMID 24728990, 25660546]; UCHL5 (BioGRID) [PMID 29871923]; USP38 (BioGRID) [PMID 29871923]; VPS50 (IntAct/BioGRID) [PMID 27173435]; VPS51 (IntAct/BioGRID) [PMID 27173435]; VPS53 (IntAct/BioGRID) [PMID 27173435]; WDR5 (BioGRID) [PMID 23555304]; YEATS4 (IntAct/BioGRID) [PMID 27173435]; ZMYND12 (IntAct/BioGRID) [PMID 32296183]; ZNF174 (BioGRID) [PMID 29871923]; ZNF207 (BioGRID) [PMID 29871923]; ZNF44 (BioGRID) [PMID 29871923].
BMAL1 is in a complex with CLOCK (IntAct/CORUM) [PMID 9576906, 14681455, 23887727, 28388406]; CRY1 (CORUM) [PMID 28388406]; EPAS1 (CORUM) [PMID 9576906]; HIF1A (CORUM) [PMID 9576906]; NPAS2 (CORUM) [PMID 9576906].